PMC4640532-pone.0142570.s002.xlsx-up Shared DEG 14-Unnamed 2
Homo sapiens, Enrichr library Rummagene signatures

Study: PMC4640532
Set type: gene sets mined from supplementary tables of open-access papers
Resource: https://rummagene.com/

Labelled up (14):
ALK ANO1 BMP5 COBL COL28A1 DST FKBP9 GPR55 GREM1 HMCN1 NTF3 PER2 THBS1 ZNF462
